Gene group: Peroxiredoxins (PRXN)
Species: Drosophila melanogaster
Database: FlyBase gene groups
Identifier: FBgg0001037
Parent terms: subgroup of Peroxidases (PX)

Members (13):
CG12896, DJ-1alpha, dj-1beta, Gpxl, Gtpx, Prx1, Prx2, Prx3, Prx4, Prx5, Prx6a, Prx6b, Prx6c
